Organism: Macaca mulatta
Source: Gene Ontology annotations
Aspect: molecular function
Evidence codes: IBA biological aspect of ancestor; IEA electronic annotation

Genes annotated directly (2):
- GABRB1: enables, IEA
- PPAN (peter pan homolog): enables, IEA

Genes annotated directly: enables, IBA (15):
HRH2 HRH3 HRH4 HTR1A HTR1B HTR1D HTR1E HTR1F HTR2A HTR2B HTR2C HTR4 HTR5A HTR6 HTR7

Further genes annotated to more specific terms (78):
A0A1D5QXE5 ADRB1 ANXA9 CHRM1 CHRM2 CHRM3 CHRM4 CHRM5 CHRNA1 CHRNA10 CHRNA2 CHRNA3 CHRNA4 CHRNA5 CHRNA6 CHRNA7 CHRNA9 CHRNB1 CHRNB2 CHRNB3 CHRNB4 CHRND CHRNE CHRNG DRD1
DRD2 DRD3 DRD4 DRD5 GABBR1 GABRA1 GABRA2 GABRA3 GABRA4 GABRA5 GABRA6 GABRB2 GABRB3 GABRD GABRE GABRG1 GABRG2 GABRG3 GABRP GABRQ GABRR1 GABRR2 GABRR3 GLRA1 GLRA2
GLRA3 GLRA4 GLRB GPR158 GRIA1 GRIA2 GRIA3 GRIA4 GRID1 GRID2 GRIK1 GRIK2 GRIK3 GRIK4 GRIK5 GRIN1 GRIN2A GRIN2B GRIN2C GRIN2D GRIN3A GRIN3B GRM1 HTR3A HTR3B
HTR3C HTR3E LOC719678

GO term: neurotransmitter receptor activity
Combining with a neurotransmitter and transmitting the signal to initiate a change in cell activity.
Identifier: GO:0030594
Parent terms: is a signaling receptor activity
Child terms with annotated genes: benzodiazepine receptor activity (1); transmitter-gated channel activity (64); postsynaptic neurotransmitter receptor activity (28); G protein-coupled neurotransmitter receptor activity (10)
